Organism: Homo sapiens
Source: Harmonizome dataset GeneRIF Biological Term Annotations
Set type: biological term
Association: gene-biological term associations from literature-supported statements describing functions of genes
Measurement: association by literature curation

Genes (96):
SST MME ANO5 PCM1 IDH2 DPYSL5 MYOD1 ZFYVE26 CD24 ETV6 COL11A2 MAF NPM1 SUPV3L1 LMNA PNPT1 PDGFRA CYP1B1 CHEK2 SMARCE1 YBX1 JAK2 NOD2 AVP FBN1
PAX8 DNM2 SET TP53 WNT10A PPARG PITX2 HIF1A CFTR EGFR NUP214 CD1A STIM1 PAX6 CEBPA RNF213 DCC FIP1L1 ADAM10 ATXN3 PER2 IGF2BP1 MMP9 FLT4 CRTC1
MMP2 GSK3B OPTN TNF GNAS HLA-A NPSA AQP4 FGFR3 CD44 CALR MTHFR CALCA CDAN1 CNNM2 PRF1 APP CORO1A ALK GATA3 SOD1 CD5 FBXO7 FOXC1 ANXA2
CHST14 MAPT PDPN IGHMBP2 TIMP1 FGFR1 FLG RUNX1 HPSE GZMB ABL1 MAML2 LCN2 SPG11 MYC CD40 KRAS ROS1 F5 SPINT2 EWSR1

Gene list: entity
